Organism: Sus scrofa
Source: miEAA, miRBase Chromosomes mature

microRNAs (28):
ssc-miR-10387, ssc-miR-127, ssc-miR-133b, ssc-miR-136-3p, ssc-miR-136-5p, ssc-miR-1839-3p, ssc-miR-1839-5p, ssc-miR-184, ssc-miR-206, ssc-miR-208b, ssc-miR-219a, ssc-miR-345-3p, ssc-miR-345-5p, ssc-miR-432-3p, ssc-miR-432-5p, ssc-miR-493-3p, ssc-miR-493-5p, ssc-miR-7136-3p, ssc-miR-7136-5p, ssc-miR-7857-3p, ssc-miR-9, ssc-miR-9802-3p, ssc-miR-9807-5p, ssc-miR-9830-5p, ssc-miR-9837-5p,
ssc-miR-9841-3p, ssc-miR-9848-3p, ssc-miR-9860-5p

microRNA set: Chromosome 7
